Glaciozyma antarctica PI12: curated Gene Ontology annotations
Source: UniProt-GOA
Evidence codes: EXP inferred from experiment

arginase activity (molecular function, GO:0004053)
- A0A2R2JFW7 (Arginase): enables, EXP PMID:38300354
